Compound: CIGLITAZONE
Species: Homo sapiens
Database: DGIdb

Targets (6):
- KAT2A (lysine acetyltransferase 2A): DTC
- PPARA (peroxisome proliferator activated receptor alpha): DTC
- PPARD (peroxisome proliferator activated receptor delta): DTC
- PPARG (peroxisome proliferator activated receptor gamma): agonist; DTC, GuideToPharmacology
- STAT3 (signal transducer and activator of transcription 3): DTC
- USP1 (ubiquitin specific peptidase 1): DTC
